Relations of Homo sapiens RUNX2 in curated interaction databases, through Pathway Commons

RUNX2 interacts with AKT1 (HPRD) [PMID 15262978]; ALYREF (BioGRID) [PMID 9119228]; AR (HPRD) [PMID 10521447, 19389811]; AXIN1 (HPRD) [PMID 15262978]; BAG3 (BioGRID) [PMID 33961781]; BGLAP (BioGRID) [PMID 16753023]; BMPR1A (BioGRID) [PMID 16613856]; CBFB (IntAct/BioGRID/HPRD) [PMID 12434156, 23333304, 28500134, 31253590, 33961781, 34591612]; CCNB1 (HPRD) [PMID 16407259]; CDK1 (HPRD) [PMID 16407259]; CEBPB (HPRD) [PMID 11668178]; CIC (BioGRID) [PMID 29844126]; CREBBP (BioGRID) [PMID 18321663]; CTBP2 (BioGRID) [PMID 30585266]; CTNNB1 (BioGRID) [PMID 27684187]; CUL4A (BioGRID) [PMID 30945288]; CUL4B (BioGRID) [PMID 30945288]; DET1 (BioGRID) [PMID 37689310]; DVL2 (HPRD) [PMID 15262978]; EP300 (BioGRID/HPRD) [PMID 12697832, 16613856, 16728531, 20851880]; ETS1 (BioGRID/HPRD) [PMID 9794229]; FBXW12 (BioGRID) [PMID 33961781]; FEM1B (BioGRID) [PMID 33961781]; FHL2 (BioGRID) [PMID 16079911]; FOS (BioGRID/HPRD) [PMID 11274169, 11641401].
RUNX2 interacts with GNB2 (BioGRID) [PMID 37689310]; HDAC1 (BioGRID) [PMID 16728531, 21972143, 22393235]; HDAC3 (BioGRID/HPRD) [PMID 15292260, 18321663]; HDAC4 (BioGRID/HPRD) [PMID 15537544, 16613856, 20097749]; HDAC5 (BioGRID) [PMID 15990875, 16613856]; HDAC6 (BioGRID/HPRD) [PMID 12391164, 23618908]; HDAC7 (BioGRID) [PMID 17997710]; HES1 (BioGRID) [PMID 16195230, 16753023]; HIF1A (BioGRID) [PMID 22351759]; HIVEP3 (BioGRID) [PMID 16728642]; HSPD1 (BioGRID) [PMID 33961781]; IGLL5 (BioGRID) [PMID 33961781]; IMPDH1 (BioGRID) [PMID 33961781]; JCHAIN (BioGRID) [PMID 33961781]; JUN (BioGRID/HPRD) [PMID 11274169, 11641401]; KAT2B (BioGRID) [PMID 16613856]; KAT6B (BioGRID/HPRD) [PMID 11965546]; LEF1 (HPRD) [PMID 12551949]; MAP3K4 (HPRD) [PMID 15262978]; MSX2 (BioGRID/HPRD) [PMID 11683913]; MYC (IntAct) [PMID 21150319]; NR0B2 (BioGRID) [PMID 19594294]; PIN1 (IntAct/BioGRID) [PMID 24113655]; PML (BioGRID) [PMID 15331439]; POC5 (IntAct) [PMID 30845169].
RUNX2 interacts with PPIA (BioGRID) [PMID 33961781]; PPIB (BioGRID) [PMID 33961781]; PPM1D (IntAct/DIP) [PMID 22065775]; PRKCD (HPRD) [PMID 16421932]; RB1 (BIND/BioGRID/HPRD) [PMID 15583032, 16753023]; RBM14 (BioGRID) [PMID 19585539]; RUNX1 (BioGRID) [PMID 33961781]; RUNX3 (BioGRID) [PMID 33961781]; RYBP (IntAct) [PMID 34316702]; SKP2 (BioGRID) [PMID 26778333]; SMAD1 (BioGRID) [PMID 10531362, 10962029, 17215250, 20851880]; SMAD2 (BioGRID/HPRD) [PMID 10531362]; SMAD3 (BioGRID/HPRD) [PMID 10531362, 10962029, 15084595, 21986102]; SMAD5 (IntAct/BioGRID) [PMID 10531362, 22966907]; SMAD6 (IntAct/HPRD) [PMID 16299379]; SMURF1 (IntAct/BioGRID) [PMID 16299379, 17215250]; SMURF2 (BioGRID) [PMID 21402695]; SOX2 (BioGRID) [PMID 34732716]; SOX9 (IntAct/DIP/BioGRID) [PMID 17142326, 20593410]; STAT3 (BioGRID) [PMID 17702747]; STAT5A (BioGRID) [PMID 23533197]; STUB1 (BioGRID) [PMID 18541707]; SUV39H1 (BioGRID) [PMID 22537242]; TAF1A (HPRD) [PMID 17251981]; TCF15 (BioGRID) [PMID 33961781].
RUNX2 interacts with TLE1 (IntAct/DIP/BioGRID) [PMID 20160071]; TP53 (BioGRID) [PMID 23618908]; TP73 (IntAct) [PMID 25331851]; UBTF (IntAct/DIP/BioGRID/HPRD) [PMID 17251981, 20160071, 22393235]; WWP1 (BioGRID) [PMID 16728642]; WWP2 (BioGRID) [PMID 28500134]; XRCC5 (BioGRID/HPRD) [PMID 12145306, 12145311]; XRCC6 (BioGRID/HPRD) [PMID 12145306, 12145308]; YAP1 (IntAct/DIP/BioGRID/HPRD) [PMID 10228168, 25751140, 27684187, 31496812, 32220262].
RUNX2 is in a complex with HIVEP3 (CORUM) [PMID 16728642]; WWP1 (CORUM) [PMID 16728642].